Organism: Homo sapiens
Source: Enrichr library HuBMAP ASCTplusB augmented 2022
Set type: marker genes of a cell type
Resource: https://hubmapconsortium.github.io/ccf-asct-reporter/

Genes (102):
ALOX5AP, AOAH, ARHGAP9, BATF, BIN2, CCR2, CCR5, CCR8, CD2, CD200R1, CD247, CD28, CD3D, CD3E, CD40LG, CD48, CD5, CD52, CD53, CD69, CD8A, CD8B, CD96, CEACAM21, CLECL1,
CST7, CTLA4, CXCR3, CXCR4, CYTH4, CYTIP, DOK2, FASLG, GIMAP4, GIMAP5, GIMAP6, GIMAP7, GMFG, GNLY, GPR171, GRAP2, GZMA, GZMB, GZMH, GZMK, ICOS, IKZF1, IL10RA, IL18RAP, IL2RA,
IL2RG, IRF8, ITGAL, ITGAM, JAML, KLRB1, LCK, LCP2, LTB, NCF4, NKG7, P2RY10, PARVG, PDCD1, PPP1R16B, PRF1, PTPRC, PTPRCAP, RASAL3, RGS1, RP11-1094M14.8, S1PR4, SAMSN1, SASH3, SELL,
SH2D1A, SIRPG, SIT1, SKAP1, SLA, SLAMF1, SNX20, SPOCK2, TAGAP, TBX21, TIGIT, TIPE2, TMEM273, TNFSF8, TRAC, TRAT1, TRAV17, TRBC1, TRBC2, TRBV20-1, TRDC, TRGC1, TRGC2, UBASH3A, VAV1,
ZAP70, ZNF831

Gene list: Cytotoxic T cell - Skin
